# N-acetylglucosamine transmembrane transporter activity

Organism: Pseudomonas aeruginosa PAO1
Source: Gene Ontology annotations
Aspect: molecular function
Evidence codes: IEA electronic annotation

Enables the transfer of N-acetylglucosamine from one side of a membrane to the other. The D isomer of N-acetylglucosamine is a common structural unit of glycoproteins in plants, bacteria and animals; it is often the terminal sugar of an oligosaccharide group of a glycoprotein.

Genes annotated directly (1):
- PA3761 (N-acetyl-D-glucosamine phosphotransferase system transporter): enables, IEA

Identifier: GO:0015572
Synonyms: D-GlcNAc transmembrane transporter activity; N-acetyl-D-glucosamine transmembrane transporter activity; N-acetylchitosamine transmembrane transporter activity
Parent terms: is a carbohydrate derivative transmembrane transporter activity
